Gene list: eosinophil chemotaxis
Species: Homo sapiens
Database: Harmonizome dataset GO Biological Process Annotations 2015
Description: The movement of an eosinophil in response to an external stimulus. (Gene Ontology, GO_0048245)
Link: http://amigo.geneontology.org/amigo/term/GO:0048245
Set type: biological process

Genes (9):
CCL11 CCL13 CCL24 CCL3 CCL5 CCL7 HRH1 LGALS3 SCG2
